# cation channel complex

Organism: Homo sapiens
Source: Harmonizome dataset COMPARTMENTS Text-mining Protein Localization Evidence Scores
Set type: cellular component
Association: protein-cellular component associations from automated text-mining of biomedical literature
Measurement: association by text-mining

An ion channel complex through which cations pass. (Gene Ontology, GO_0034703)

Genes (89):
- CATSPER1 (cation channel sperm associated 1)
- LGI1 (leucine rich glioma inactivated 1)
- CATSPER2 (cation channel sperm associated 2)
- CNTNAP2 (contactin associated protein 2)
- CATSPER4 (cation channel sperm associated 4)
- CATSPER3 (cation channel sperm associated 3)
- UNC80 (unc-80 subunit of NALCN channel complex)
- KCNE1 (potassium voltage-gated channel subfamily E regulatory subunit 1)
- KCNU1 (potassium calcium-activated channel subfamily U member 1)
- NALCN (sodium leak channel, non-selective)
- KCNQ1 (potassium voltage-gated channel subfamily Q member 1)
- SLC9C1 (solute carrier family 9 member C1)
- CATSPERB (catsper channel auxiliary subunit beta)
- CATSPERG (catsper channel auxiliary subunit gamma)
- CACNA2D3 (calcium voltage-gated channel auxiliary subunit alpha2delta 3)
- KCNT1 (potassium sodium-activated channel subfamily T member 1)
- PKD2L1 (polycystin 2 like 1, transient receptor potential cation channel)
- GAD2 (glutamate decarboxylase 2)
- PKD1L3 (polycystin 1 like 3, transient receptor potential channel interacting)
- CACNA2D2 (calcium voltage-gated channel auxiliary subunit alpha2delta 2)
- DPYSL5 (dihydropyrimidinase like 5)
- PNMA2 (PNMA family member 2)
- PKP2 (plakophilin 2)
- CNTN2 (contactin 2)
- SCN4A (sodium voltage-gated channel alpha subunit 4)
- LRP4 (LDL receptor related protein 4)
- GLDN (gliomedin)
- DPP6 (dipeptidyl peptidase like 6)
- CACNA1S (calcium voltage-gated channel subunit alpha1 S)
- KCNAB1 (potassium voltage-gated channel subfamily A regulatory beta subunit 1)
- KCNC1 (potassium voltage-gated channel subfamily C member 1)
- SCN3A (sodium voltage-gated channel alpha subunit 3)
- KCNA1 (potassium voltage-gated channel subfamily A member 1)
- TRPM5 (transient receptor potential cation channel subfamily M member 5)
- KCNE2 (potassium voltage-gated channel subfamily E regulatory subunit 2)
- CACNA1A (calcium voltage-gated channel subunit alpha1 A)
- TRPM6 (transient receptor potential cation channel subfamily M member 6)
- ANK3 (ankyrin 3)
- CACNA1G (calcium voltage-gated channel subunit alpha1 G)
- PKD2 (polycystin 2, transient receptor potential cation channel)
- SCN8A (sodium voltage-gated channel alpha subunit 8)
- CAMP (cathelicidin antimicrobial peptide)
- TRPM3 (transient receptor potential cation channel subfamily M member 3)
- SOX5 (SRY-box transcription factor 5)
- TRPM4 (transient receptor potential cation channel subfamily M member 4)
- PKD1 (polycystin 1, transient receptor potential channel interacting)
- ASIC1 (acid sensing ion channel subunit 1)
- TRPV6 (transient receptor potential cation channel subfamily V member 6)
- TRPV5 (transient receptor potential cation channel subfamily V member 5)
- SCNN1A (sodium channel epithelial 1 subunit alpha)
- RHAG (Rh associated glycoprotein)
- CLCA4 (chloride channel accessory 4)
- CLCA2 (chloride channel accessory 2)
- TRPM7 (transient receptor potential cation channel subfamily M member 7)
- DERL1 (derlin 1)
- CLCA1 (chloride channel accessory 1)
- WARS1 (tryptophanyl-tRNA synthetase 1)
- DPYSL2 (dihydropyrimidinase like 2)
- SOX9 (SRY-box transcription factor 9)
- HDAC5 (histone deacetylase 5)
- KMT2A (lysine methyltransferase 2A)
- DAG1 (dystroglycan 1)
- MEF2C (myocyte enhancer factor 2C)
- FGF14 (fibroblast growth factor 14)
- ENGASE (endo-beta-N-acetylglucosaminidase)
- ST8SIA2 (ST8 alpha-N-acetyl-neuraminide alpha-2,8-sialyltransferase 2)
- LAMA2 (laminin subunit alpha 2)
- HVCN1 (hydrogen voltage gated channel 1)
- NALF2 (NALCN channel auxiliary factor 2)
- KCNMA1 (potassium calcium-activated channel subfamily M alpha 1)
- GJA1 (gap junction protein alpha 1)
- AMPH (amphiphysin)
- GZMB (granzyme B)
- FCGR1A (Fc gamma receptor Ia)
- AQP4 (aquaporin 4)
- CHRNA4 (cholinergic receptor nicotinic alpha 4 subunit)
- SRY (sex determining region Y)
- CSN1S1 (casein alpha s1)
- LAMB2 (laminin subunit beta 2)
- FGF1 (fibroblast growth factor 1)
- FKBP1A (FKBP prolyl isomerase 1A)
- KCNIP4 (potassium voltage-gated channel interacting protein 4)
- HLA-C (major histocompatibility complex, class I, C)
- KCNJ11 (potassium inwardly rectifying channel subfamily J member 11)
- ABCC8 (ATP binding cassette subfamily C member 8)
- BACE1 (beta-secretase 1)
- ANK1 (ankyrin 1)
- DMD (dystrophin)
- MMP7 (matrix metallopeptidase 7)
